Disease: dilated cardiomyopathy 2C
Species: Rattus norvegicus
Database: Rat Genome Database disease ontology annotations
Description: A dilated cardiomyopathy that is characterized by dilated cardiomyopathy of variable severity, with age of onset ranging from 2 to 20 years and that has material basis in homozygous or compound heterozygous mutation in the PPCS gene on chromosome 1p34.
Identifier: DOID:0081159
Synonyms: CMD2C; PPCS-RELATED CONDITION
Parent terms: is a autosomal recessive disease; is a dilated cardiomyopathy
Evidence codes: ISO sequence orthology

Genes annotated directly (1):
- Ppcs (phosphopantothenoylcysteine synthetase): ISO from OMIM
